Organism: Homo sapiens
Source: miEAA, GO Annotations indirect mature

microRNAs (4):
- hsa-miR-34b-3p
- hsa-miR-153-3p
- hsa-miR-7-5p
- hsa-miR-34c-5p

microRNA set: negative regulation of mitochondrial electron transport, NADH to ubiquinone (GO:1902957)
